# GOBP_RELEASE_OF_CYTOCHROME_C_FROM_MITOCHONDRIA

Organism: Homo sapiens
Source: MSigDB 2026.2.Hs, GO biological process

release of cytochrome c from mitochondria

Members (54):
SMAD3 BCL2A1 TP53 PLAUR PRELID1 PARL TNFSF10 OPA1 FZD9 HGF MCL1 GPER1 GGCT BCL2L10 TIMM50 BMF BOK IGF1 PRKN MMP9 SFN CASP2 CASP1 IFI6 PPIF
PLSCR3 BID MOAP1 CLU SOD2 BCL2L1 MLLT11 FAM162A PINK1 BAD GHITM GZMK BIK BCL2L2 BNIP3 TRIAP1 BCL2 PSMD10 FXN AKT1 GPX1 PMAIP1 BBC3 BCL2L11 NOL3
BAK1 BAX PYCARD HRK

Exact source: GO:0001836
